Organism: Saccharomyces cerevisiae S288C
Source: Saccharomyces Genome Database phenotype annotations

Genes whose perturbation gives this phenotype (5):
- MTH1 (Mth1p): null, homozygous diploid, glucose (2%), increased resistance to sorbic acid in media containing 2% glucose; 116% growth relative to 100% nor PMID:38034742
- PMA1 (H(+)-exporting P2-type ATPase PMA1): overexpression, classical genetics PMID:27730338
- SIP4 (Sip4p): null, homozygous diploid, glucose (0.1%), increased resistance to sorbic acid in media containing 0.1% glucose; 118% growth relative to 100% n PMID:38034742
- SIR2 (NAD-dependent histone deacetylase SIR2): reduction of function, classical genetics PMID:31153040
- SNF3 (glucose sensor): null, homozygous diploid, glucose (0.1%), increased resistance to sorbic acid in media containing 0.1% glucose; 127% growth relative to 100% n PMID:38034742

Phenotype: resistance to chemicals: increased (sorbic acid)
Parent terms: is a resistance to chemicals: increased
